Organism: Homo sapiens
Source: Harmonizome dataset DisGeNET Gene-Disease Associations
Set type: disease
Association: gene-disease associations curated from genetic association studies
Measurement: genetic association by data aggregation from genome-wide association and other genetic association studies

Genes (110):
ADAM10, AHSA1, AIMP2, ALB, ATP2C1, C3, CASP3, CCL17, CCL18, CCL19, CD163, CD28, CD86, CDH1, CDK2, CFLAR, COL17A1, CRK, CTLA4, CXCL8, CYP21A2, DNMT1, DSC2, DSC3, DSG1,
DSG2, DSG3, DSG4, DSP, DST, EGFR, ENG, EPHB2, EZH2, FCGRT, FLNB, FOXP3, GEM, GRAP2, HDAC2, HLA-A, HLA-B, HLA-C, HLA-DQA1, HLA-DQB1, HLA-DRA, HLA-DRB1, HLA-G, HSP90AA1, ICOS,
IFNG, IL10, IL13, IL17A, IL1A, IL1RN, IL4, IL6, INS, KIR3DL1, KRT20, MAPK1, MAPK14, MAPK8, MAPKAPK2, MBD3, MIF, MMP12, MMP9, MRC1, MS4A1, NFKB1, NOD2, NOTCH4, NR3C1,
NR3C2, NR4A2, NXF1, PKP3, PLAU, PLG, POLDIP2, POSTN, PRKCA, PTPN22, RACK1, RBM45, RNF19A, RPGRIP1L, SEC14L2, SERPINB2, SFRP5, SNRNP70, SOD1, SPAG16, SPP1, ST18, STAT3, SUV39H1, SUV39H2,
TAP1, TAP2, TGFB1, TNF, TNFRSF9, TP53, USO1, VEGFA, WHR1, ZEB2

Gene list: Pemphigus Vulgaris
An autoimmune blistering disorder. It is characterized by the presence of painful blisters and erosions in the skin and mucous membranes. (Experimental Factor Ontology, EFO_0004719)
Link: https://www.disgenet.org/browser/0/1/0/C0030809
